Organism: Homo sapiens
Source: Enrichr library PhenGenI Association 2021
Set type: genes mapped to variants associated with a trait
Resource: https://www.ncbi.nlm.nih.gov/gap/phegeni

Genes (761):
AARS2, ABCA1, ABHD5, ABI3BP, ABLIM2, ABLIM3, ABRAXAS2, ABTB3, ACKR3, ACTR2, ADAM20P3, ADAM28, ADAMDEC1, ADAMTS18, ADAMTS7, ADGRB3, ADGRG6, ADGRV1, ADRB2, AGL, AHNAK, AHSP, ALDH1B1, ALKAL2, ALLC,
AMPH, ANAPC4, ANK1, ANKRD26P4, AOC1, AP1G1, AP5S1, AQP8, ARF4P5, ARHGEF3, ARHGEF38, ARID5B, ARIH2P1, ARL14, ARMC2, ARNT2, ASAP1, ASB1, ASGR2, ASTN2, ASTN2-AS1, ATP5MGP5, B3GALNT1, B3GAT3P1, BARHL2,
BAZ2B, BMERB1, BMPER, BNC2, BPIFC, BPNT2, BTBD3, BTF3L4P3, BUD13, C12orf75, C1orf185, C3orf49, CA6, CAAP1, CABCOCO1, CACNG4, CACYBPP2, CADM2, CALM2P1, CAMTA1, CASC17, CASC18, CASC9, CASKIN2, CASP3P1,
CATSPERB, CBX3P6, CCDC169-SOHLH2, CCDC179, CCDC59, CCDC91, CCN6, CCR6, CD207, CD209, CDC123, CDH10, CDH13, CDH2, CDK12, CDK4P1, CELF4, CENPC, CEP112, CERKL, CFAP20DC-AS1, CFDP1, CFL1P2, CHN1, CHRM2,
CHRM3, CHRNA1, CHRNA2, CHRNA3, CHRNA5, CHRNB4, CIB4, CICP17, CLEC10A, CLEC4F, CLEC4G, CLSTN2, CNTLN, CNTNAP5, COBL, COBLL1, COL1A2, COL24A1, COPS8, COX7B2, CPO, CPS1-IT1, CRNDE, CTBP2P4, CTH,
CTNND2, CTTN, CXCR4, CYP24A1, CYP26B1, CYP2A6, CYP2A7, CYP2B7P, CYP2F2P, CYP2G1P, CYP2T1P, CYSLTR2, DARS1, DBH, DBX1, DCLK1, DCN, DCT, DDX18P4, DEFA6, DEFB1, DGKH, DIAPH3, DIO2, DIRC3,
DLEU1, DLG2, DNAH5, DNAJC19P9, DNM1L, DNM1P37, DOCK5, DOCK8, DPP6, DPY19L1, DPY19L2P1, DRC5, DRC8, DSC3, DSTNP5, EBF1, EEF1A1P14, EEF1A1P39, EEF1G, EEF1GP4, EEFSEC, EGLN2, ELK3, ELOVL2, EPPK1,
EPS15P1, ESRRG, ETV6, FAM13A, FAM13C, FAM222A, FAM50B, FAM91A1, FBN3, FBXO33, FBXO48, FCER2, FER1L6, FGD4, FGF20, FGL1, FHIT, FKBP14, FLJ43879, FLRT2, FLYWCH1, FOLR1P1, FOLR3P1, FOXF2, FOXQ1,
FSTL4, FTH1P5, FTLP17, FYN, GABBR2, GABRR1, GABRR2, GALC, GALNT1, GALNT13, GALNT17, GAN, GAPDHP68, GAPDHP72, GARIN3P1, GATAD2B, GDAP1, GDAP2, GIPC2, GJD2, GLIS3, GLT1D1, GNAI1, GNE, GNPATP,
GNRHR, GPATCH2, GPC6-AS1, GPRIN3, GRB10, GRIA1, GRIA4, GRIK4, GRXCR1, GSTCD, GYPA, HAS2-AS1, HAVCR1P2, HCN4, HDAC4, HERC3, HERC5, HHIP-AS1, HIGD1AP6, HLA-DMB, HLA-DQB1, HLA-Z, HMGB1P1, HMGB3P13, HMGN1P22,
HMGN1P9, HMGN2P13, HMGN2P24, HMHB1, HNRNPA1P31, HNRNPA1P46, HNRNPA1P57, HNRNPA1P58, HPVC1, HSBP1, HSPA9P2, HTATIP2, HTR1A, HTR1F, HTR4, HULC, HYKK, ICA1, ID4, IL2, IL21, IL22, IL26, IL36G, IL37,
INPP5D, INSC, INTS12, IQSEC1, IREB2, IRX3, ISCA1P1, ISCA1P3, ITGAD, ITGAM, ITGAX, JAKMIP1, JCAD, JPH3, KANSL1, KCNA7, KCNG4, KCNIP1, KCNK1, KCNK12, KCNS3, KCNT2, KCTD12, KERA, KIAA0825,
KIF2B, KIT, KLF7, KLHL32, KPNA4, KREMEN1, KRT18P51, KSR2, LARGE1, LARS2, LCMT1, LCP2, LDB3, LFNG, LINC00113, LINC00276, LINC00290, LINC00395, LINC00462, LINC00494, LINC00499, LINC00558, LINC00602, LINC00618, LINC00624,
LINC00693, LINC00824, LINC00871, LINC00906, LINC01029, LINC01049, LINC01085, LINC01248, LINC01249, LINC01254, LINC01350, LINC01375, LINC01446, LINC01550, LINC01619, LINC02907, LINC03041, LINC03103, LMBRD1, LMO7DN, LNPK, LOC100506207, LOC100506457, LOC100996770, LOC101927525,
LOC101928068, LOC101928816, LOC101929468, LOC101929558, LOC101929565, LOC101929574, LOC101929615, LOC101929696, LOC102723883, LOC102724802, LOC730100, LOC90768, LPAR1, LPCAT1, LPO, LRFN5, LRMDA, LRP1B, LRRC4C, LRRTM1, LUM, LURAP1L, LYPLAL1, MAD1L1, MAML2,
MAP3K7, MAPK6P1, MARK3P2, MARVELD3, MAST4, MAVS, MC2R, MC5R, MCTP1, MDGA2, ME3, MECOM, MEIS2, MESTP4, MGAT3, MIA, MIA-RAB4B, MICAL3, MICB, MIR1208, MIR1233-2, MIR138-1, MIR2113, MIR302F, MIR3144,
MIR320E, MIR378D1, MIR3975, MIR4527, MIR4643, MIR4648, MIR4704, MIR4756, MIR548AE1, MIR548AG1, MIR548AQ, MIR548BA, MIR548G, MIR548V, MIR548X2, MIR5681A, MIR622, MIR6500, MIR8054, MIR8063, MKS1, MLLT3, MLYCD, MMP12, MMP13,
MMP3, MMS22L, MN1, MOCOS, MR1, MRPL42P4, MRPL49P2, MRPS36P3, MS4A14, MS4A5, MS4A6E, MS4A7, MSRB3, MTND2P20, MTND2P7, MTND4P25, MTND4P6, MTND5P21, MTPN, MVK, MYBPC1, MYH11, NACAP9, NAP1L1P1, NCAPD2P1,
NCR3, NCSTN, NCSTNP1, NFIA, NID1, NMD3, NMTRQ-TTG10-1, NOCT, NPM1P31, NPNT, NRSN1, NRXN1, NRXN2, NUCKS1, NUDT7, NUP205, NUP210L, NUP210P1, NWD1, NXPH1, ODF2L, OFCC1, OLFM1, OR52L1, OR56A5,
OR6F1, OTOL1, OXR1, P2RY1, PA2G4P2, PA2G4P3, PABPC1P10, PABPC4L, PADI3, PAFAH1B2, PAG1, PARD3B, PARVA, PCDH10, PCDH15, PCM1, PDE1B, PDE4D, PGAM1P5, PHB1P1, PHKA1P1, PHLPP2, PIEZO2, PIKFYVE, PITPNA,
PKD2L1, PLCH1-AS1, PLD1, PLEC, PLEK, PLEKHA8, PLSCR5, PLXNA4, PNLIPRP2, POM121L12, PPFIA2, PPM1L, PPP1R14C, PPP1R3B, PPP4R4, PRDM9, PREX1, PRKCE, PRKD2, PRKN, PRLR, PRORP, PRR15L, PRR23E, PRRC2C,
PRSS23, PRSS35, PSD3, PSMA4, PSMC1P3, PSMC1P6, PSMC1P7, PSMD7, PTHLH, PTPRD, PTTG1P1, PWP1, PYCARD, PYCARD-AS1, PYDC1, RAB1A, RAB4B, RAB4B-EGLN2, RAC1P2, RAC1P6, RBM38, RBMS3, RBMX2P4, RDH14, REC114,
RGS18, RGS21, RGS7, RICTOR, RIMS2, RIN3, RIPOR2, RLF, RN7SKP6, RNA5SP139, RNA5SP208, RNA5SP215, RNA5SP271, RNA5SP371, RNA5SP450, RNA5SP470, RNASEH2A, RNF220, RNF32-DT, RNPEP, RNU1-14P, RNU5E-2P, RNU7-51P, ROBO2, RORA,
RPA1, RPL10L, RPL13AP21, RPL15P15, RPL18AP6, RPL18P11, RPL19P16, RPL21P59, RPL21P71, RPL21P79, RPL26P21, RPL32P28, RPL36AP35, RPL36P14, RPL37P6, RPL38P3, RPL39P10, RPL39P23, RPL5P15, RPL6P14, RPL7P13, RPL9P19, RPS11P2, RPS15P6, RPS15P8,
RPS17P5, RPS20P10, RPS20P25, RPS23P3, RPS25P7, RPS26P24, RPS27AP16, RPS27P10, RPS27P19, RPS27P4, RPS7P7, RPSAP56, RPUSD4, RSRC1, RUSF1, RUVBL1, RWDD1P1, RXFP2, SALL3, SCARNA27, SDK2, SEC61A1, SEPHS1, SERPINA1, SERPINA10,
SERPINA2, SETP7, SGCD, SH2D4B, SHANK2, SHB, SHH, SHOX2, SLC16A7, SLC25A24, SLC34A2, SLC35B3, SLC38A1, SLC44A1, SLC45A3, SLC66A1LP, SLC6A11, SLC6A2, SLC7A2, SLC8A1, SLC9A9, SLC9D1, SMIM21, SMLR1, SMYD3,
SNORD3P3, SNORD56B, SNRPA, SNTG2, SOHLH2, SP100, SPAG17, SPATA2P1, SPEF2, SPMIP5, SPOCK1, SPRY2, SPTSSB, SRIP1, ST13P20, ST3GAL3, ST7-OT3, ST8SIA6, STAG3L5P, STAG3L5P-PVRIG2P-PILRB, STXBP5-AS1, SUV39H2, SV2B, SVEP1, SYCP2L,
SYNE1, TAB1, TAOK3, TARID, TAT, TBXT, TCIM, TENT5C, TET2, TFDP1, TFEC, TGFB2, THAP12P8, TIGD2, TIMP3, TLE1, TMC3, TMC3-AS1, TMEM132B, TMEM14EP, TMEM158, TMEM176A, TMEM18, TMEM181, TMEM200A,
TMSB4XP2, TNC, TNFAIP3, TNFSF8, TNKS, TNS1, TOMM22P6, TPMTP1, TPRA1, TRA2B, TRAM1L1, TRD-GTC2-10, TRDN, TRIM71, TRPA1, TRPM3, TRS-AGA2-4, TRSUP-CTA3-1, TSEN54, TSHZ3, TSN, TSPAN11, TSPAN14, TSPAN19, TTC29,
TTC6, TTC7B, TUT1, TXNRD3, UBA6, UBA6-DT, UBAP2L, UBE2E1, UBE2E2, UBR3, ULBP3, UQCRFS1P3, UQCRHP1, UROC1, USP33, USP44, VAV3, VAV3-AS1, VIM, VN1R57P, WAPL, WDR11, WNT3, WWOX, YIPF5,
YWHAH, ZBED5-AS1, ZBTB38, ZFAT, ZFP42, ZGPAT, ZKSCAN3, ZMAT4, ZNF385D, ZNF516, ZNF646P1

Set: Forced Expiratory Volume
